positive regulation of GTP binding
Homo sapiens, Gene Ontology annotations

Any process that activates or increases the frequency, rate or extent of GTP binding.

Identifier: GO:1904426
Synonyms: up regulation of GTP binding; up-regulation of GTP binding; upregulation of GTP binding
Parent terms: is a positive regulation of binding
Aspect: biological process
Evidence codes: IMP mutant phenotype

Genes annotated directly (1):
- CLN5 (CLN5 lysosomal BMP synthase): involved in, IMP PMID:22431521
